# hairy

Organism: Homo sapiens
Source: Harmonizome dataset GeneRIF Biological Term Annotations
Set type: biological term
Association: gene-biological term associations from literature-supported statements describing functions of genes
Measurement: association by literature curation

Genes (31):
AICDA, ANXA1, ATOH1, BRAF, CCND1, CD160, CD200, CD22, CD27, DPP4, FCRL5, FN1, IFNA1, IGH, IL2RA, ITGAX, MAP2, MAPK1, MAPK3, MIR22, MIR221, NOX5, PRDM1, RHOH, RUNX1T1,
SOX11, SYNJ2, TBX21, TGFB1, TGFBR2, VTN
